AN3-CA
Homo sapiens, Harmonizome dataset Sanger Dependency Map Cancer Cell Line Proteomics

cell line derived from Endometrial Carcinoma Tumour (Cell Model Passports, SIDM00901)

Link: https://cellmodelpassports.sanger.ac.uk/passports/SIDM00901
Set type: cell line
Association: gene-cell line associations by differential expression of genes across cell lines
Measurement: protein expression by mass spectrometry

Higher abundance (99):
- AASS (aminoadipate-semialdehyde synthase)
- ABCF2 (ATP binding cassette subfamily F member 2)
- ABHD6 (abhydrolase domain containing 6, acylglycerol lipase)
- ACTR1A (actin related protein 1A)
- ACY3 (aminoacylase 3)
- AK6 (adenylate kinase 6)
- ALDOC (aldolase, fructose-bisphosphate C)
- APC2 (APC regulator of Wnt signaling pathway 2)
- ARF5 (ARF GTPase 5)
- ARL2 (ARF like GTPase 2)
- BAZ1B (bromodomain adjacent to zinc finger domain 1B)
- BCAP31 (B cell receptor associated protein 31)
- BCKDHB (branched chain keto acid dehydrogenase E1 subunit beta)
- BCLAF1 (BCL2 associated transcription factor 1)
- CADM4 (cell adhesion molecule 4)
- CAMSAP1 (calmodulin regulated spectrin associated protein 1)
- CCDC167 (coiled-coil domain containing 167)
- CCNB1 (cyclin B1)
- CDH10 (cadherin 10)
- CIZ1 (CDKN1A interacting zinc finger protein 1)
- COTL1 (coactosin like F-actin binding protein 1)
- DAG1 (dystroglycan 1)
- DCTN1 (dynactin subunit 1)
- DDX49 (DEAD-box helicase 49)
- EFTUD2 (elongation factor Tu GTP binding domain containing 2)
- EXOSC7 (exosome component 7)
- FAM114A2 (family with sequence similarity 114 member A2)
- FOXC1 (forkhead box C1)
- FSCN1 (fascin actin-bundling protein 1)
- GOLIM4 (golgi integral membrane protein 4)
- GPX4 (glutathione peroxidase 4)
- GTF2I (general transcription factor IIi)
- HSPA4 (heat shock protein family A (Hsp70) member 4)
- HYOU1 (hypoxia up-regulated 1)
- IDE (insulin degrading enzyme)
- IFIT5 (interferon induced protein with tetratricopeptide repeats 5)
- INTS4 (integrator complex subunit 4)
- INTS5 (integrator complex subunit 5)
- INTS6 (integrator complex subunit 6)
- INTS9 (integrator complex subunit 9)
- KCTD5 (potassium channel tetramerization domain containing 5)
- LAMB2 (laminin subunit beta 2)
- LGALSL (galectin like)
- LIPA (lipase A, lysosomal acid type)
- LMAN2 (lectin, mannose binding 2)
- LOC101928572 (uncharacterized LOC101928572)
- LOC105369341 (uncharacterized LOC105369341)
- LSM2 (LSM2 homolog, U6 small nuclear RNA and mRNA degradation associated)
- LTV1 (LTV1 ribosome biogenesis factor)
- MBP (myelin basic protein)
- MEST (mesoderm specific transcript)
- MFN1 (mitofusin 1)
- MGP (matrix Gla protein)
- MICU1 (mitochondrial calcium uptake 1)
- MPC2 (mitochondrial pyruvate carrier 2)
- MTG1 (mitochondrial ribosome associated GTPase 1)
- MTR (5-methyltetrahydrofolate-homocysteine methyltransferase)
- NECAB2 (N-terminal EF-hand calcium binding protein 2)
- NEK9 (NIMA related kinase 9)
- NFIB (nuclear factor I B)
- NPM3 (nucleophosmin/nucleoplasmin 3)
- OPLAH (5-oxoprolinase, ATP-hydrolysing)
- OSBPL11 (oxysterol binding protein like 11)
- P4HA1 (prolyl 4-hydroxylase subunit alpha 1)
- PCM1 (pericentriolar material 1)
- PDIA4 (protein disulfide isomerase family A member 4)
- PEG10 (paternally expressed 10)
- PRCP (prolylcarboxypeptidase)
- PRMT7 (protein arginine methyltransferase 7)
- PSMB5 (proteasome 20S subunit beta 5)
- PSMC2 (proteasome 26S subunit, ATPase 2)
- RAD18 (RAD18 E3 ubiquitin protein ligase)
- RCN3 (reticulocalbin 3)
- RGS10 (regulator of G protein signaling 10)
- RPF1 (ribosome production factor 1 homolog)
- RPL22L1 (ribosomal protein L22 like 1)
- RUVBL1 (RuvB like AAA ATPase 1)
- SAR1A (secretion associated Ras related GTPase 1A)
- SEC24C (SEC24 homolog C, COPII component)
- SMARCA1 (SNF2 related chromatin remodeling ATPase 1)
- SNX24 (sorting nexin 24)
- SP3 (Sp3 transcription factor)
- STUB1 (STIP1 homology and U-box containing protein 1)
- TAOK2 (TAO kinase 2)
- TCAF1 (TRPM8 channel associated factor 1)
- TDRKH (tudor and KH domain containing)
- TIMP1 (TIMP metallopeptidase inhibitor 1)
- TJAP1 (tight junction associated protein 1)
- TNC (tenascin C)
- TRIP12 (thyroid hormone receptor interactor 12)
- TRMT112 (tRNA methyltransferase activator subunit 11-2)
- TRUB1 (TruB pseudouridine synthase family member 1)
- TUBB4A (tubulin beta 4A class IVa)
- UBA1 (ubiquitin like modifier activating enzyme 1)
- UPF2 (UPF2 regulator of nonsense mediated mRNA decay)
- USP37 (ubiquitin specific peptidase 37)
- WDR55 (WD repeat domain 55)
- YRDC (yrdC N6-threonylcarbamoyltransferase domain containing)
- ZC3HC1 (zinc finger C3HC-type containing 1)

Lower abundance (97):
PNPO, COMTD1, ZBTB7A, RAP1GAP, AGFG2, AKAP8L, RAP2B, ATP2B4, LRRC1, SLX9, PRPS2, RPL22, C11orf68, ARL8B, MRPL46, MTIF3, RAVER1, RBM42, MAP3K20, METTL3, NPAT, BLM, TMEM245, TUBG1, IMMT,
MTX2, TMEM115, ACBD3, HNRNPDL, PTCD3, CIT, DHRS7B, TRNT1, ERO1B, HACD3, ATRX, RFT1, CTNNBL1, GPATCH11, NKPD1, TAGLN2, UNG, PNPT1, MRPS28, MRPS23, RABGEF1, ACADM, URM1, MRPS7, POLR3D,
APOOL, AP1S2, AK3, COMMD4, TMOD3, EIF4A2, SMARCA4, RRP8, MRPS35, RABEP2, CAV1, NIPBL, PFKP, ABLIM1, IFT20, CACNA1F, LAMTOR4, ATL2, CNTN5, VPS37B, ORC3, COIL, PCCA, SLC39A10, ATL1,
PPP4R2, CRYZL1, NAGLU, LSR, MRPS25, APLF, NMRAL1, ATP13A3, PPIG, NIT1, CBR4, ZFAND5, YTHDF1, RB1CC1, BPTF, RAD50, GALT, MARCKS, SMARCB1, EXOSC10, RDH14, NCALD
